# endothelial cell, heart

Organism: Homo sapiens
Source: Human Reference Atlas ASCT+B tables
Organ: heart

Gene markers (3):
VWF, PECAM1, CDH5

Located in: sinoatrial nodal artery; heart vasculature; anterior cardiac veins; left circumflex artery; atrioventicular nodal artery; coronary sinus; right coronary artery; small cardiac vein; left inferior pulmonary vein; left superior pulmonary vein; right inferior pulmonary vein; right superior pulmonary vein
